# deaminase activity

Organism: Escherichia coli K-12
Source: Gene Ontology annotations
Aspect: molecular function
Evidence codes: IBA biological aspect of ancestor; IDA direct assay; IEA electronic annotation; ISO sequence orthology

Catalysis of the removal of an amino group from a substrate, producing a substituted or nonsubstituted ammonia (NH4+/NH2R).

Genes annotated directly (7):
- add (adenosine deaminase): enables, IEA
- codA (cytosine/isoguanine deaminase): enables, IEA
- ridA (enamine/imine deaminase, redox-regulated chaperone): enables, IDA PMID:23696645; IBA; ISO PMID:22094463
- rutC (3-aminoacrylate deaminase): enables, IDA PMID:33839153; IBA
- ssnA (putative aminohydrolase SsnA): enables, IBA
- tdcF (putative enamine/imine deaminase): enables, IBA
- yjgH (RutC family protein YjgH): enables, IBA

Further genes annotated to more specific terms (10):
yieK, tadA, agaI, yfiH, adeD, dcd, ribD, guaD, nagB, cdd

Identifier: GO:0019239
Parent terms: is a hydrolase activity, acting on carbon-nitrogen (but not peptide) bonds
Child terms with annotated genes: adenine deaminase activity (1); adenosine deaminase activity (3); cytidine deaminase activity (1); cytosine deaminase activity (1); glucosamine-6-phosphate deaminase activity (3); dCTP deaminase activity (1); diaminohydroxyphosphoribosylaminopyrimidine deaminase activity (1); guanine deaminase activity (1); isoguanine deaminase activity (1); 2'-deoxyadenosine deaminase activity (1); 2-iminobutanoate/2-iminopropanoate deaminase activity (1)
